# RP1-80B9.2

Organism: Homo sapiens
Source: miEAA, NPInter mature

microRNAs (4):
hsa-miR-1306-3p, hsa-miR-29a-5p, hsa-miR-29b-2-5p, hsa-miR-532-3p
